# limb ischemia

Organism: Rattus norvegicus
Source: Alliance of Genome Resources disease annotations
Evidence codes: IDA direct assay; IEA electronic annotation; IEP expression pattern; IMP mutant phenotype

An ischemia that is characterized by low blood supply to tissues in the limb due to interruption in the arterial blood supply.

Associated genes (16):
- Cs (citrate synthase): implicated, IDA PMID:571116
- Csf3 (colony stimulating factor 3): implicated via orthology, IEA based on CSF3 (Hsa)
- Dll4 (delta like canonical Notch ligand 4): implicated via orthology, IEA based on DLL4 (Hsa)
- Epo (erythropoietin): implicated via orthology, IEA based on EPO (Hsa)
- Etv2 (ETS variant transcription factor 2): implicated via orthology, IEA based on ETV2 (Hsa)
- Fgfr1 (Fibroblast growth factor receptor 1): marker, IEP PMID:25388665
- Gpt (glutamic--pyruvic transaminase): marker, IEP PMID:36495512
- Grk2 (G protein-coupled receptor kinase 2): implicated, IMP PMID:26604244
- Hgf (hepatocyte growth factor): implicated via orthology, IEA based on HGF (Hsa)
- Hif1a (hypoxia inducible factor 1 subunit alpha): marker, IEP PMID:17522350
- Hmox1 (heme oxygenase 1): implicated, IDA PMID:12593860
- Itgam (integrin subunit alpha M): marker via orthology, IEA based on ITGAM (Hsa)
- Nos3 (nitric oxide synthase 3): marker, IEP PMID:28979692 | implicated via orthology, IEA based on NOS3 (Hsa) | implicated, IDA PMID:19080171
- Ppbp (pro-platelet basic protein): marker via orthology, IEA based on PPBP (Hsa)
- Ptgis (prostaglandin I2 synthase): implicated, IMP PMID:19344900 | implicated via orthology, IEA based on PTGIS (Hsa)
- Vegfa (vascular endothelial growth factor A): implicated, IDA PMID:23562340

Identifier: DOID:0050852
Parent terms: is a ischemia
